Organism: Homo sapiens
Source: GTRD 20.06 (part 3 of 4)
Method: at least one ChIP-seq meta-cluster of the factor in the promoter, -1000 to +100 bp from the transcription start site

Bound genes, continued:
INTS6-AS1, INTS7, INTS9, INTU, INVS, IP6K1, IP6K2, IPO11, IPO13, IPO4, IPO7, IPO8, IPO9, IPO9-AS1, IPPK, IQANK1, IQCC, IQCE, IQCH, IQCH-AS1, IQCK, IQGAP1, IQGAP2, IQSEC1, IRAG1-AS1,
IRAG2, IRAK3, IRAK4, IRF1, IRF2, IRF2-DT, IRF2BP1, IRF2BP2, IRF2BPL, IRF3, IRF9, IRGQ, IRS1, IRS2, IRX3, ISCU, ISG15, ISG20, ISG20L2, ISL2, ISLR2, ISOC1, IST1, ISY1, ISY1-RAB43,
ISYNA1, ITCH, ITFG1, ITFG2, ITFG2-AS1, ITGA2, ITGA2B, ITGA5, ITGA6, ITGA9-AS1, ITGAE, ITGAL, ITGB1, ITGB1-DT, ITGB1BP1, ITGB2, ITGB3, ITGB3BP, ITGB4, ITGB5, ITGB7, ITK, ITM2A, ITM2B, ITPA,
ITPK1, ITPKA, ITPR1, ITPR1-DT, ITPR2, ITPR3, ITPRID2, ITPRIP, ITPRIPL2, ITSN2, IVD, IVNS1ABP, IWS1, IZUMO4, JADE1, JADE2, JAG1, JAGN1, JAK1, JARID2, JARID2-AS1, JDP2, JKAMP, JMJD1C, JMJD4,
JMJD6, JMJD7, JMJD7-PLA2G4B, JMJD8, JMY, JOSD1, JPT1, JPT2, JPX, JRK, JRKL, JSRP1, JUN, JUNB, JUND, JUP, KAAG1, KALRN, KANK1, KANK2, KANK4, KANSL1, KANSL1-AS1, KANSL1L, KANSL2,
KANSL3, KARS1, KAT2A, KAT2B, KAT6A, KAT6B, KAT7, KAT8, KATNA1, KATNAL1, KATNAL2, KATNBL1, KATNIP, KAZALD1, KAZALD1-DT, KBTBD11-OT1, KBTBD2, KBTBD3, KBTBD4, KBTBD6, KBTBD6-DT, KBTBD7, KBTBD8, KCMF1, KCNE1,
KCNG3, KCNH1, KCNH2, KCNH4, KCNIP2-AS1, KCNJ2-AS1, KCNJ4, KCNK1, KCNK12, KCNMB4, KCNQ1OT1, KCNRG, KCTD10, KCTD11, KCTD13, KCTD15, KCTD16, KCTD18, KCTD2, KCTD20, KCTD21, KCTD21-AS1, KCTD5, KCTD6, KCTD7,
KCTD9, KDELR1, KDELR2, KDELR3, KDM1A, KDM1B, KDM2A, KDM2B, KDM3A, KDM3B, KDM4A, KDM4B, KDM4C, KDM4D, KDM5A, KDM5B, KDM5C, KDM6A, KDM6B, KDM7A, KDM7A-DT, KDM8, KDR, KDSR, KEAP1,
KEL, KGD4, KHDC4, KHDRBS3, KHK, KHNYN, KHSRP, KIAA0232, KIAA0319L, KIAA0513, KIAA0586, KIAA0753, KIAA0825, KIAA0930, KIAA1143, KIAA1191, KIAA1586, KIAA1671, KIAA1958, KIAA2013P1, KIDINS220, KIF11, KIF12, KIF13A, KIF15,
KIF16B, KIF1B, KIF20A, KIF20B, KIF21A, KIF21B, KIF23, KIF23-AS1, KIF27, KIF2A, KIF2C, KIF3B, KIF5A, KIF5B, KIF7, KIF9, KIFBP, KIFC1, KIFC2, KIFC3, KIRREL2, KISS1R, KIZ, KLC1, KLC2,
KLC4, KLF1, KLF10, KLF11, KLF13, KLF16, KLF2-DT, KLF3, KLF6, KLF7, KLHDC1, KLHDC10, KLHDC2, KLHDC3, KLHDC4, KLHDC8A, KLHDC8B, KLHL11, KLHL12, KLHL18, KLHL2, KLHL20, KLHL21, KLHL24, KLHL25,
KLHL26, KLHL27, KLHL32, KLHL36, KLHL38, KLHL41, KLHL7, KLHL8, KLK10, KLLN, KLRG1, KLRK1-AS1, KMT2A, KMT2C, KMT2E, KMT5A, KMT5C, KNG1, KNL1, KNOP1, KNSTRN, KNTC1, KPNA1, KPNA2, KPNA5,
KPNA6, KPNA7, KPNB1, KPNB1-DT, KPTN, KRABD2, KRABD3, KRABD4, KRABD5, KRAS, KRCC1, KREMEN1, KRI1, KRIT1, KRR1, KRT10, KRT10-AS1, KRT15, KRT18, KRT18P67, KRT36, KRT77, KRT8, KRTAP2-4, KRTAP5-AS1,
KRTCAP2, KRTCAP3, KSR1, KTI12, KTN1, KTN1-AS1, KXD1, KYAT1, L2HGDH, L3HYPDH, L3MBTL1, L3MBTL2, L3MBTL4, LACTB2, LACTB2-AS1, LACTBL1, LAMA4, LAMA5, LAMB2, LAMC1, LAMP1, LAMP2, LAMTOR1, LAMTOR2, LAMTOR4,
LAMTOR5, LAMTOR5-AS1, LANCL1, LANCL2, LAP3, LAPTM4A, LAPTM4B, LARGE1, LARP1, LARP1B, LARP4, LARP4B, LARP4B-DT, LARS1, LARS2, LAS1L, LASP1, LATS1, LATS2, LAX1, LBH, LBHD1, LBR, LBX2, LCA5,
LCA5L, LCIIAR, LCK, LCLAT1, LCMT1, LCMT1-AS1, LCMT2, LCN12, LCN2, LCOR, LCP1, LDAH, LDB1, LDHA, LDHD, LDLR, LDLRAD4, LEAP2, LEKR1, LEMD2, LENG1, LENG8, LENG8-AS1, LEO1, LEPR,
LEPROT, LEPROTL1, LETM1, LETM2, LETMD1, LFNG, LGALS3BP, LGALS8, LGALSL, LGMN, LGR4, LGR6, LHB, LIAS, LIFR, LIG4, LILRA1, LILRA2, LIMA1, LIMD1, LIME1, LIMS1, LIN28B-AS1, LIN37, LIN52,
LIN54, LIN7C, LIN9, LINC-PINT, LINC00112, LINC00229, LINC00240, LINC00254, LINC00339, LINC00355, LINC00467, LINC00471, LINC00479, LINC00574, LINC00607, LINC00612, LINC00656, LINC00662, LINC00667, LINC00680, LINC00870, LINC00881, LINC00886, LINC00921, LINC00957,
LINC00958, LINC00974, LINC01010, LINC01011, LINC01012, LINC01029, LINC01089, LINC01101, LINC01124, LINC01126, LINC01128, LINC01132, LINC01134, LINC01144, LINC01169, LINC01215, LINC01234, LINC01235, LINC01270, LINC01275, LINC01287, LINC01293, LINC01300, LINC01359, LINC01366,
LINC01399, LINC01409, LINC01431, LINC01433, LINC01484, LINC01547, LINC01549, LINC01551, LINC01558, LINC01569, LINC01619, LINC01623, LINC01635, LINC01671, LINC01703, LINC01739, LINC01751, LINC01767, LINC01770, LINC01775, LINC01779, LINC01820, LINC01825, LINC01843, LINC01844,
LINC01852, LINC01907, LINC01909, LINC01929, LINC01960, LINC01962, LINC01970, LINC01979, LINC02015, LINC02026, LINC02028, LINC02068, LINC02098, LINC02166, LINC02175, LINC02266, LINC02288, LINC02293, LINC02321, LINC02323, LINC02331, LINC02356, LINC02363, LINC02418, LINC02432,
LINC02453, LINC02476, LINC02482, LINC02507, LINC02518, LINC02525, LINC02532, LINC02542, LINC02569, LINC02593, LINC02609, LINC02613, LINC02614, LINC02615, LINC02709, LINC02734, LINC02762, LINC02772, LINC02777, LINC02831, LINC02863, LINC02882, LINC02889, LINC02965, LINC02980,
LINC02983, LINC02985, LINC02987, LINC02991, LINC03009, LINC03011, LINC03014, LINC03015, LINC03023, LINC03033, LINC03065, LINC03100, LINC03102, LINC03140, LINC03143, LINS1, LIPE, LIPT1, LIPT2, LITAFD, LITATS1, LIX1L-AS1, LLGL1, LLGL2, LLPH,
LLPH-DT, LMAN1, LMAN2, LMAN2L, LMBR1, LMBR1L, LMBRD2, LMF1, LMF2, LMNA, LMNB1, LMNB1-DT, LMNTD1, LMNTD2, LMO2, LMO4, LMTK1, LMTK2, LNC-LBCS, LNCATV, LNCMB1, LNP1, LNPEP, LNPK, LNX2,
LOC100128362, LOC100128770, LOC100128993, LOC100133102, LOC100287148, LOC100287498, LOC100288637, LOC100289230, LOC100419293, LOC100420066, LOC100420083, LOC100421259, LOC100422453, LOC100422549, LOC100505942, LOC100505985, LOC100506235, LOC100507053, LOC100507250, LOC100631243, LOC100652758, LOC100996437, LOC100996660, LOC101926907, LOC101927018,
LOC101927143, LOC101927164, LOC101927413, LOC101927588, LOC101927609, LOC101927687, LOC101927702, LOC101927993, LOC101928053, LOC101928417, LOC101928708, LOC101928893, LOC101929270, LOC101929408, LOC101929609, LOC102546299, LOC102723324, LOC102724877, LOC105274304, LOC105369167, LOC105369728, LOC105370532, LOC105370777, LOC105370921, LOC105371062,
LOC105371773, LOC105371856, LOC105371956, LOC105372165, LOC105372295, LOC105372430, LOC105372705, LOC105372710, LOC105372738, LOC105373888, LOC105375070, LOC105375924, LOC105376292, LOC105376805, LOC105377329, LOC105378933, LOC105379109, LOC105379327, LOC107984948, LOC107985532, LOC107986277, LOC112267969, LOC112268136, LOC115308161, LOC122526780,
LOC124900179, LOC124900193, LOC124900217, LOC124900228, LOC124900240, LOC124900256, LOC124900275, LOC124900291, LOC124900305, LOC124900322, LOC124900339, LOC124900409, LOC124900410, LOC124900414, LOC124900430, LOC124900559, LOC124901355, LOC124901405, LOC124901449, LOC124902108, LOC124902280, LOC124902453, LOC124902629, LOC124902769, LOC124903037,
LOC124903387, LOC124903567, LOC124903629, LOC124904039, LOC124904114, LOC124904154, LOC124904478, LOC124904631, LOC124904642, LOC124904669, LOC124904686, LOC124904695, LOC124904701, LOC124904795, LOC124904890, LOC124905134, LOC124906346, LOC124906348, LOC124906712, LOC124907725, LOC124907890, LOC127814295, LOC158434, LOC388282, LOC441179,
LOC646012, LOC730098, LOC730668, LOC791091, LOH12CR2, LONRF3, LOX, LOXL4, LPAR5, LPCAT2, LPCAT3, LPCAT4, LPGAT1-AS1, LPIN1, LPIN2, LPP, LPXN, LRATD2, LRBA, LRCH2, LRCH3, LRCH4, LRFN4, LRG1, LRIF1,
LRIG1, LRIG2, LRIG2-DT, LRMDA, LRP10, LRP1B, LRP3, LRPAP1, LRPPRC, LRR1, LRRC14, LRRC17, LRRC23, LRRC27, LRRC28, LRRC3, LRRC3-DT, LRRC37A3, LRRC37A5P, LRRC37B, LRRC41, LRRC42, LRRC47, LRRC49, LRRC51,
LRRC57, LRRC58, LRRC59, LRRC61, LRRC63, LRRC71, LRRC75B, LRRC8B, LRRC8D, LRRC8E, LRRC9, LRRCC1, LRRFIP2, LRSAM1, LRWD1, LSM1, LSM10, LSM11, LSM12, LSM14A, LSM14B, LSM2, LSM4, LSM5, LSM7,
LSM8, LSMEM1, LSR, LSS, LTA4H, LTAP1, LTB4R2, LTBP1, LTBR, LTN1, LTO1, LUC7L, LUC7L2, LUC7L3, LUCAT1, LURAP1, LURAP1L-AS1, LUZP1, LY6S-AS1, LYAR, LYL1, LYNX1, LYPLA1, LYPLA2, LYPLAL1,
LYPLAL1-DT, LYRM1, LYRM2, LYRM4, LYRM7, LYRM9, LYSMD1, LYSMD3, LYST, LYZ, LZIC, LZTFL1, M6PR, MAB21L4, MACF1, MACIR, MACO1, MACROH2A1, MACROH2A2, MAD1L1, MAD2L1, MAD2L1BP, MAD2L2, MADCAM1, MAEA,
MAEL, MAF1, MAFA, MAFB, MAFF, MAFG, MAFK, MAGEB1, MAGED1, MAGEF1, MAGI2, MAGI2-AS3, MAGT1, MAHAC, MAIP1, MAJIN, MAK16, MALAT1, MALSU1, MALT1, MAML1, MAML3, MAN1A1, MAN1A2, MAN1C1,
MAN2A2, MAN2B2, MAN2C1, MANBA, MANBAL, MANF, MAOA, MAP1A, MAP1LC3B, MAP2K1, MAP2K2, MAP2K3, MAP2K5, MAP2K5-DT, MAP2K6, MAP2K7, MAP3K10, MAP3K11, MAP3K12, MAP3K13, MAP3K14, MAP3K19, MAP3K20, MAP3K3, MAP3K4,
MAP3K5, MAP3K7, MAP3K7CL, MAP3K8, MAP3K9, MAP3K9-DT, MAP4, MAP4K1, MAP4K2, MAP4K4, MAP4K5, MAPDA, MAPK1, MAPK13, MAPK14, MAPK1IP1L, MAPK3, MAPK7, MAPK8, MAPK8IP3, MAPKAP1, MAPKAPK2, MAPKAPK3, MAPKAPK5, MAPKAPK5-AS1,
MAPKBP1, MAPRE2, MAPT, MARCHF2, MARCHF3, MARCHF6, MARCHF6-DT, MARCHF8, MARCKS, MARF1, MARK2, MARK3, MARK4, MARS1, MARS2, MAS1, MASCRNA, MASP1, MASP2, MAST1, MAST2, MAST3, MAST4, MASTL, MAT1A,
MAT2A, MAT2B, MATCAP1, MATCAP2, MATN3, MATR3, MAU2, MAVS, MAX, MAZ, MBD1, MBD2, MBD3, MBD3L1, MBD4, MBD6, MBIP, MBLAC2, MBNL1, MBNL3, MBOAT7, MBTD1, MBTPS1, MBTPS2, MCAM,
MCAT, MCC, MCCC2, MCEE, MCF2L, MCF2L2, MCFD2, MCL1, MCM3, MCM3AP, MCM3AP-AS1, MCM4, MCM5, MCM8, MCM8-AS1, MCM9, MCMBP, MCPH1, MCPH1-DT, MCRIP1, MCRIP2, MCRS1, MCTP1, MCTP2, MCTS1,
MCTS2, MCU, MDH1, MDH1B, MDH2, MDM2, MDM4, MDN1, MDP1, ME1, ME2, MEA1, MEAF6, MECOM, MECP2, MED1, MED10, MED12L, MED13L, MED14, MED15, MED16, MED17, MED18, MED19,
MED20, MED21, MED22, MED23, MED25, MED26, MED28, MED28-DT, MED29, MED30, MED31, MED4, MED6, MED7, MED8, MED9, MEF2A, MEF2C, MEF2C-AS1, MEF2D, MEIG1, MEIOB, MEIS1, MEIS2, MELK,
MEMO1, MEMO1P4, MEPCE, MESD, MEST, METAP1, METAP1D, METAP2, Metazoa_SRP, METTL1, METTL13, METTL14, METTL14-DT, METTL15, METTL16, METTL21A, METTL22, METTL23, METTL25, METTL25B, METTL26, METTL2A, METTL2B, METTL3, METTL4,
METTL5, METTL6, METTL8, METTL9, MEX3A, MEX3B, MEX3C, MFAP3, MFAP4, MFF, MFF-DT, MFGE8, MFN1, MFN2, MFSD1, MFSD11, MGAT1, MGAT2, MGAT4A, MGAT4B, MGAT5, MGAT5B, MGME1, MGRN1, MGST2,
MHENCR, MIA2, MIA3, MIAT, MIB1, MIB2, MICA, MICA-AS1, MICAL2, MICAL3, MICALL1, MICALL2, MICOS10, MICOS10-DT, MICU1, MICU2, MICU3, MID1IP1, MIDEAS, MIDN, MIER1, MIER2, MIER3, MIF, MIF4GD,
MIF4GD-DT, MIGA1, MIGA2, MIIP, MILIP, MILR1, MIMS1, MIMT1, MINCR, MINDY1, MINDY2, MINDY2-DT, MINDY3, MIOS, MIPEPP3, MIPOL1, MIR100HG, MIR1183, MIR1205, MIR1207, MIR1208, MIR1250, MIR1265, MIR1273C, MIR1289-1,
MIR1302-3, MIR130AHG, MIR137HG, MIR138-1, MIR142HG, MIR17HG, MIR191, MIR193A, MIR193BHG, MIR194-2HG, MIR200CHG, MIR210, MIR210HG, MIR2113HG, MIR223HG, MIR22HG, MIR301B, MIR3116-2, MIR3124, MIR3143, MIR3153, MIR3165, MIR3178, MIR3181, MIR3187,
MIR3188, MIR3189, MIR3190, MIR320A, MIR345, MIR34AHG, MIR3613, MIR3622B, MIR3649, MIR3659HG, MIR3661, MIR3678, MIR3681HG, MIR375, MIR378D2HG, MIR3912, MIR3913-1, MIR3921, MIR3928, MIR3936HG, MIR4252, MIR4258, MIR4276, MIR4437, MIR4439,
MIR4441, MIR4449, MIR4453HG, MIR4466, MIR4479, MIR4487, MIR4512, MIR4515, MIR4519, MIR4522, MIR4530, MIR454, MIR4645, MIR4664, MIR4673, MIR4676, MIR4690, MIR4706, MIR4716, MIR4727, MIR4729, MIR4734, MIR4736, MIR4754, MIR4757,
MIR4766, MIR505, MIR5087, MIR5091, MIR5092, MIR5093, MIR5188, MIR5189, MIR548AL, MIR548AW, MIR548H2, MIR549A, MIR5695, MIR5696, MIR5707, MIR574, MIR607, MIR6089, MIR638, MIR6771, MIR6781, MIR6790, MIR6821, MIR6853, MIR6864,
MIR7-3, MIR7-3HG, MIR759, MIR760, MIR762, MIR762HG, MIR7845, MIR7849, MIR7977, MIR9-1, MIR9-1HG, MIR933, MIR99AHG, MIRLET7IHG, MIS12, MIS18A, MIS18A-AS1, MIS18BP1, MISFA, MISO1, MITD1, MITF, MIX23, MKKS, MKLN1,
MKLN1-AS, MKNK1, MKNK2, MKRN1, MKRN2, MKRN3, MKS1, MLEC, MLF2, MLH1, MLH3, MLLT1, MLLT10, MLLT6, MLNR, MLST8, MLX, MLXIP, MLXIPL, MMAB, MMACHC, MMADHC, MMADHC-DT, MMD, MMP1,
MMP11, MMP15, MMP19, MMP2, MMP24OS, MMS19, MMS22L, MMUT, MNAT1, MND1, MNMIP1, MNT, MNX1, MOB1A, MOB1B, MOB3A, MOCS1, MOCS2, MOCS2-DT, MOCS3, MOGAT1, MOGAT2, MOGAT3, MOGS, MON1A,
MON1B, MON2, MORC4, MORF4L1, MORF4L2, MORN1, MORN2, MORN4, MORN5, MOSMO, MOSPD2, MPC1, MPC2, MPDU1, MPDU1-AS1, MPG, MPHOSPH10, MPHOSPH9, MPLKIP, MPND, MPP3, MPRIP, MPST, MPV17, MPV17L,
MPV17L2, MPZ, MPZL1, MRAS, MRC2, MRFAP1, MRFAP1L1, MRFAP1L2, MRGBP, MRI1, MRM1, MRM2, MRM3, MRNIP, MRNIP-DT, MROH1, MROH3P, MROH6, MRPL1, MRPL12, MRPL13, MRPL14, MRPL15, MRPL16, MRPL17,
MRPL18, MRPL2, MRPL20, MRPL20-AS1, MRPL21, MRPL22, MRPL27, MRPL28, MRPL3, MRPL30, MRPL32, MRPL33, MRPL35, MRPL36, MRPL37, MRPL38, MRPL39, MRPL4, MRPL40, MRPL42P6, MRPL44, MRPL45, MRPL46, MRPL47, MRPL48,
MRPL49, MRPL50, MRPL51, MRPL52, MRPL54, MRPL55, MRPL57, MRPL58, MRPL9, MRPS10, MRPS11, MRPS12, MRPS14, MRPS15, MRPS16, MRPS17, MRPS18A, MRPS18B, MRPS18C, MRPS2, MRPS21, MRPS22, MRPS23, MRPS24, MRPS25,
MRPS27, MRPS30, MRPS30-DT, MRPS31, MRPS31P5, MRPS33, MRPS34, MRPS35, MRPS5, MRPS6, MRPS7, MRPS9, MRRF, MRS2, MRTFA, MRTFB, MRTO4, MS4A3, MS4A6A, MSANTD2, MSANTD2-AS1, MSANTD3, MSANTD4, MSH2, MSH3,
MSH4, MSH5, MSH5-SAPCD1, MSH6, MSI2, MSL1, MSL2, MSL3, MSMO1, MSRB1, MSRB2, MST1, MST1L, MSTO1, MSX1, MT1F, MT1X, MTA2, MTA3, MTARC1, MTBP, MTCH1, MTCH2, MTCH2P3, MTERF1,
MTERF3, MTERF4, MTF1, MTF2, MTFMT, MTFP1, MTFR1, MTFR1L, MTG1, MTG2, MTHFD1, MTHFD1L, MTHFD2, MTHFD2L, MTHFR, MTHFS, MTHFSD, MTIF2, MTIF3, MTLN, MTMR1, MTMR10, MTMR12, MTMR14, MTMR2,
MTMR4, MTMR7, MTMR9, MTND6P4, MTO1, MTOR, MTPAP, MTRES1, MTREX, MTRF1, MTRF1L, MTRFR, MTRR, MTSS1, MTSS2, MTTP, MTURN, MTX1, MTX2, MTX3, MUL1, MUS81, MUTYH, MVB12A, MVB12B,
MVD, MVK, MVP, MXD1, MXD3, MXI1, MXRA7, MYADM, MYB, MYBBP1A, MYBL1, MYBPC1, MYBPHL, MYC, MYCBP2, MYCN, MYD88, MYDGF, MYH10, MYH7, MYH9, MYH9-DT, MYL11, MYL12-AS1, MYL12A,
MYL12B, MYL4, MYL6, MYL6B, MYL6B-AS1, MYLIP, MYLK3, MYNN, MYO10, MYO15A, MYO15B, MYO18A, MYO18B, MYO1A, MYO1F, MYO3B-AS1, MYO5B, MYO7A, MYO9A, MYOM3, MYORG, MYPOP, MYRF, MYSM1, MZT2A,
MZT2B, N4BP1, N4BP2, N4BP2L1, NAA16, NAA20, NAA25, NAA35, NAA40, NAA50, NAA60, NAA80, NAAA, NAALADL2, NAB1, NAB2, NABP1, NACA, NACC2, NADK, NADK2, NADSYN1, NAE1, NAGA, NAGK,
NAGPA, NAGS, NAIF1, NAMPT, NAMPT-AS1, NANOS1, NANS, NAP1L1, NAPA, NAPEPLD, NAPG, NAPRT, NARF, NARF-AS2, NARS1, NARS2, NASP, NAT10, NAT14, NAT8, NAXD, NBEA, NBEAL1, NBEAL2, NBN,
NBPF1, NBPF25P, NBR1, NBR2, NCAPD2, NCAPG, NCAPG2, NCAPH, NCAPH2, NCBP1, NCBP2, NCBP2AS2, NCBP3, NCDN, NCK1, NCK1-DT, NCKAP1, NCKAP5L, NCKIPSD, NCLN, NCOA1, NCOA2, NCOA3, NCOA4, NCOA5,
NCOA7, NCOR1, NCOR2, NCR1, NCR3LG1, NCSTN, NDC80, NDE1, NDEL1, NDFIP1, NDOR1, NDRG1, NDRG2, NDST1, NDST2, NDUFA10, NDUFA11, NDUFA12, NDUFA13, NDUFA2, NDUFA5P3, NDUFA6, NDUFA6-DT, NDUFA7, NDUFA8,
NDUFA9, NDUFAB1, NDUFAF1, NDUFAF2, NDUFAF3, NDUFAF4, NDUFAF5, NDUFAF6, NDUFAF7, NDUFAF8, NDUFB1, NDUFB10, NDUFB2, NDUFB3, NDUFB5, NDUFB6, NDUFB7, NDUFB9, NDUFC1, NDUFC2, NDUFC2-KCTD14, NDUFS1, NDUFS2, NDUFS3, NDUFS4,
NDUFS5, NDUFS6, NDUFS7, NDUFS8, NDUFV1, NDUFV1-DT, NDUFV2, NDUFV2-AS1, NDUFV3, NEAT1, NECAB3, NECAP1, NECAP2, NECTIN1, NECTIN3, NEDD1, NEDD4, NEDD4L, NEDD8, NEDD8-MDP1, NEDD9, NEIL2, NEIL3, NEK1, NEK3,
NEK4, NEK7, NEK9, NELFA, NELFB, NELFCD, NEMF, NEMP1, NENF, NEO1, NEPRO-AS1, NET1, NEU1, NEU3, NEURL2, NEURL4, NF2, NFAT5, NFATC2, NFATC3, NFE2, NFE2L1, NFE2L1-DT, NFE2L2, NFIA,
NFIA-AS1, NFIB, NFIC, NFIL3, NFIX, NFKB1, NFKB2, NFKBIA, NFKBIB, NFKBID, NFKBIE, NFKBIL1, NFKBIZ, NFRKB, NFS1, NFU1, NFX1, NFXL1, NFYB, NFYC, NGDN, NGLY1, NHEJ1, NHERF1, NHERF2,
NHLRC2, NHLRC3, NHP2, NHSL1, NHSL3, NIBAN1, NIBAN2, NICN1, NICOL1, NID1, NID2, NIF3L1, NIFK, NIFK-AS1, NINJ1, NIP7, NIPA1, NIPA2, NIPAL2, NIPBL, NIPSNAP2, NISCH, NIT1, NIT2, NKAIN4,
NKAP, NKAPD1, NKAPP1, NKD1, NKD2, NKILA, NKIRAS1, NKIRAS2, NKRF, NKTR, NKX2-1, NKX3-1, NLGN1, NLGN2, NLN, NLRP1, NLRP14, NLRX1, NMD3, NME1, NME1-NME2, NME2, NME4, NME6, NME9,
NMI, NMNAT1, NMNAT3, NMRAL1, NMT1, NMT2, NNMT, NOA1, NOAZFP, NOB1, NOC2L, NOC3L, NOC4L, NOCT, NOD1, NOL10, NOL11, NOL4L, NOL6, NOL8, NOL9, NOLC1, NOM1, NOMO3, NOP10,
NOP14, NOP16, NOP2, NOP53, NOP53-AS1, NOP56, NOP58, NOPCHAP1, NORAD, NOS1AP, NOS3, NOSIP, NOSTRIN, NOTCH1, NOTUM, NOVA1, NOVA1-DT, NOX4P1, NOX5, NOXA1, NOXO1, NPAS2, NPAS3, NPAT, NPC1,
NPC1L1, NPDC1, NPEPPS, NPHP1, NPHP3, NPHP3-ACAD11, NPHP3-AS1, NPIPB2, NPIPB8, NPL, NPLOC4, NPM1, NPM3, NPPA-AS1, NPRL2, NPRL3, NPSR1-AS1, NPTN, NPW, NQO1, NQO1-DT, NQO2, NQO2-AS1, NR0B2, NR1D2,
NR1H2, NR1H3, NR2C1, NR2C2, NR2F1, NR2F1-AS1, NR2F2, NR2F2-AS1, NR2F6, NR3C1, NR3C2, NR4A1, NR4A3, NR5A1, NR6A1, NRAS, NRAV, NRBP1, NRBP2, NRDC, NRF1, NRSN2, NRSN2-AS1, NSA2, NSD2,
NSD3, NSDHL, NSFL1C, NSL1, NSMAF, NSMCE1, NSMCE1-DT, NSMCE2, NSMCE3, NSMF, NSRP1, NSUN4, NSUN5, NSUN6, NT5C, NT5C2, NT5C3A, NT5C3B, NT5DC2, NT5E, NT5M, NTAN1, NTPCR, NUB1, NUBP2,
NUBPL, NUCB1, NUCB2, NUCLEOLIN, NUDC, NUDCD1, NUDCD2, NUDCD3, NUDT1, NUDT16, NUDT16-DT, NUDT16L1, NUDT17, NUDT19, NUDT21, NUDT3, NUDT4, NUDT9, NUF2, NUFIP1, NUFIP2, NUP107, NUP133, NUP153, NUP155,
NUP160, NUP188, NUP205, NUP214, NUP35, NUP37, NUP42, NUP43, NUP54, NUP58, NUP62, NUP88, NUP98, NUPR1, NUS1, NUSAP1, NUTF2, NUTM1, NVL, NXF1, NXN, NXPE3, NXPH3, NXT2, OAF,
OARD1, OASL, OAT, OAZ1, OAZ2, OAZ3, OBSL1, OCEL1, OCIAD1, OCLN, ODAD1, ODAD3, ODAD4, ODC1, ODF2, ODF2L, ODR4, OGA, OGDH, OGFOD1, OGFOD2, OGFOD3, OGFR, OGFR-AS1, OGG1,
OGT, OIP5, OIP5-AS1, OLA1, OLMALINC, OLR1, ONECUT1, ONECUT2, OOSP4B, OPA1, OPLAH, OPN3, OPTN, OR2Q1P, OR2S2, OR51B5, OR56B3P, OR7E14P, OR8G3, ORAI1, ORC1, ORC2, ORC3, ORC5, ORC6,
ORM1, ORM2, ORMDL2, ORMDL3, OSBP2, OSBPL11, OSBPL3, OSBPL5, OSBPL6, OSBPL7, OSBPL8, OSBPL9, OSCP1, OSER1, OSER1-DT, OSGEP, OSGEPL1, OSGEPL1-AS1, OSGIN1, OSGIN2, OSM, OSMR, OSR2, OST4, OSTM1,
OTOA, OTUB1, OTUD3, OTUD4, OTUD5, OTUD6B, OTUD6B-AS1, OTUD7B, OTX1, OXA1L, OXA1L-DT, OXLD1, OXR1, OXSM, P2RX4, P2RX6, P2RY8, P3H1, P3H3, P4HA1, P4HA2, P4HA3, P4HB, PA2G4, PABIR3,
PABPC1, PABPC1L, PABPC4, PACC1, PACS2, PACSIN2, PACSIN3, PAF1, PAFAH1B1, PAFAH1B2, PAFAH1B3, PAFAH2, PAIP1, PAK1, PAK1IP1, PAK2, PALB2, PALLD, PALM3, PALMD, PALS1, PAM, PAM16, PAN2, PANK1,
PANK2, PANK3, PANK4, PANX1, PAPOLA, PAPOLG, PAPSS1, PAPSS2, PAQR3, PAQR8, PAQR9, PAQR9-AS1, PARAIL, PARD6A, PARD6B, PARG, PARK7, PARL, PARN, PARP16, PARP2, PARP3, PARP4, PARP6, PARP8,
PARP9, PARPBP, PARS2, PASD1, PATL1, PATL1-DT, PATL2, PATZ1, PAWR, PAXBP1, PAXBP1-AS1, PAXIP1, PAXIP1-DT, PBRM1, PBX1, PBX1-AS1, PBX2, PBX3, PCAT19, PCBD1, PCBD2, PCBP1, PCBP1-AS1, PCBP2, PCCB,
PCDH12, PCDH9, PCED1B, PCF11, PCGF1, PCGF2, PCGF5, PCGF6, PCID2, PCIF1, PCK1, PCK2, PCLAF, PCLO, PCM1, PCMT1, PCMTD1, PCMTD2, PCNA, PCNT, PCNX1, PCNX4, PCNX4-DT, PCSK1N, PCSK4,
PCSK6, PCSK7, PCSK9, PCTP, PCYOX1, PCYOX1L, PCYT1A, PCYT2, PDAP1, PDCD10, PDCD11, PDCD2, PDCD2L, PDCD5, PDCD6, PDCD6IP, PDCD7, PDCL3, PDE3A, PDE3B, PDE4A, PDE4B, PDE4C, PDE6D, PDE7A,
PDE7B-AS1, PDE8A, PDE9A, PDF, PDGFB, PDGFRB, PDHA1, PDHA1P1, PDHB, PDHX, PDIA3, PDIA5, PDIA6, PDIK1L, PDK1, PDK2, PDK3, PDK4, PDLIM1, PDLIM2, PDLIM3, PDLIM5, PDLIM7, PDP1, PDP2,
PDPK1, PDS5A, PDSS1, PDSS2, PDXDC1, PDXK, PDXP, PDXP-DT, PDZD8, PDZPH1P, PDZRN3, PEA15, PEAK1, PEBP1, PECAM1, PECR, PEDS1, PEDS1-UBE2V1, PEG10, PEG3, PELATON, PELI1, PELO-AS1, PELP1, PELP1-DT,
PEPD, PER1, PER2, PER3, PERM1, PET100, PEX1, PEX10, PEX11A, PEX11B, PEX12, PEX13, PEX14, PEX16, PEX19, PEX2, PEX3, PEX39, PEX5, PEX5L, PEX5L-AS2, PEX6, PFDN1, PFDN2, PFDN4,
PFDN6, PFKFB2, PFKFB3, PFKFB3-AS1, PFKFB4, PFKM, PFN2, PGAM1, PGAM5, PGAP2, PGAP4, PGAP6, PGBD1, PGBD2, PGBD4, PGC, PGD, PGF, PGGHG, PGM2, PGM2L1, PGM3, PGM5P2, PGP, PGPEP1,
PGRMC1, PGRMC2, PGS1, PHACTR2, PHACTR4, PHAF1, PHAX, PHB1, PHB2, PHC3, PHETA1, PHF1, PHF12, PHF14, PHF19, PHF20L1, PHF21A, PHF23, PHF3, PHF6, PHF7, PHF8, PHGDH, PHIP, PHKA2,
PHKB, PHLDA1, PHLDA2, PHLDA3, PHLDB1, PHLDB2, PHLDB3, PHLPP1, PHOSPHO2, PHPT1, PHRF1, PHTF1, PHTF2, PHYH, PHYHD1, PHYHIP, PI16, PI3, PI4K2A, PI4K2B, PI4KA, PIAS1, PIAS2, PIAS3, PIAS4,
PICALM, PIDD1, PIERCE1, PIERCE2, PIEZO1, PIF1, PIGA, PIGB, PIGC, PIGF, PIGG, PIGK, PIGL, PIGP, PIGS, PIGT, PIGU, PIGV, PIGX, PIGZ, PIH1D1, PIH1D2, PIK3AP1, PIK3C2A, PIK3C2B,
PIK3C3, PIK3CA, PIK3CA-DT, PIK3CB, PIK3R1, PIK3R3, PIK3R4, PIKFYVE, PIM1, PIM3, PIP4K2B, PIP4P1, PIP4P2, PIP5K1A, PIP5K1B, PIP5K1C, PIPOX, PIRAT1, PISD, PITHD1, PITPNA-AS1, PITPNM1, PITPNM2-AS1, PITRM1, PITX1,
PITX3, PIWIL2, PJVK, PKD1, PKD1L2, PKD1P6, PKDCC, PKIB, PKIG, PKLR, PKM, PKMYT1, PKN1, PKN2, PKNOX1, PKP2, PKP3, PKP4, PLA2G12A, PLA2G15, PLA2G4C, PLA2G6, PLAAT5, PLAG1, PLAGL2,
PLAU, PLAUR, PLB1, PLCB3, PLCD3, PLCG1-AS1, PLCH1, PLCXD1, PLCXD2, PLD1, PLD2, PLD3, PLEC, PLEKHA1, PLEKHA3, PLEKHA7, PLEKHA8, PLEKHB2, PLEKHF2, PLEKHG2, PLEKHG3, PLEKHG4, PLEKHG6, PLEKHG7, PLEKHH3,
PLEKHM1, PLEKHM1P1, PLEKHM2, PLEKHM3, PLEKHN1, PLGRKT, PLIN2, PLIN3, PLIN5, PLK1, PLK2, PLK3, PLK4, PLLP, PLOD1, PLOD2, PLOD3, PLPP1, PLPP3, PLPP5, PLPP6, PLPPR2, PLRG1, PLS1, PLS3,
PLSCR1, PLSCR2, PLTP, PLVAP, PLXDC1, PLXNA3, PLXNB1, PLXNB2, PM20D2, PMEL, PMEPA1, PML, PMM1, PMPCA, PMPCB, PMS2, PMS2CL, PMS2P3, PMS2P4, PNCK, PNKD, PNKP, PNMA1, PNMA2, PNMT,
PNN, PNO1, PNP, PNPLA1, PNPLA2, PNPLA3, PNPLA4, PNPLA6, PNPLA8, PNPT1, PNRC1, PNRC1-DT, PNRC2, POC1A, POC5, POFUT1, POFUT2, POFUT3, POFUT4, POGK, POGLUT1, POGZ, POLA1, POLA2, POLD2,
POLD3, POLD4, POLDIP2, POLDIP3, POLE, POLE2, POLE3, POLE4, POLG, POLG-DT, POLG2, POLH, POLI, POLK, POLM, POLN, POLQ, POLR1A, POLR1B, POLR1C, POLR1E, POLR1F, POLR1H, POLR1HASP, POLR2B,
POLR2C, POLR2D, POLR2E, POLR2G, POLR2H, POLR2I, POLR2J4, POLR2K, POLR2L, POLR2M, POLR3B, POLR3C, POLR3D, POLR3E, POLR3G, POLR3H, POLR3K, POM121, POM121C, POMGNT1, POMK, POMP, POMT2, PON2, POP1,
POP4, POR, PORCN, PORCN-DT, POT1, POU2AF1, POU2F1, POU2F2, POU2F3, POU3F1, POU3F2, PPA1, PPA2, PPAN, PPAN-P2RY11, PPARD, PPBP, PPCDC, PPCS, PPDPF, PPFIA1, PPFIA3, PPFIA4, PPHLN1, PPIA,
PPIB, PPIE, PPIF, PPIG, PPIH, PPIL3, PPIL4, PPIL6, PPIP5K2, PPL, PPM1A, PPM1B, PPM1D, PPM1F, PPM1G, PPM1H, PPOX, PPP1CA, PPP1CB, PPP1CC, PPP1R10, PPP1R12A, PPP1R12B, PPP1R12C, PPP1R13L,
PPP1R14B, PPP1R14B-AS1, PPP1R15A, PPP1R15B, PPP1R16A, PPP1R16B, PPP1R2, PPP1R21, PPP1R26, PPP1R35, PPP1R36, PPP1R3B, PPP1R3C, PPP1R3D, PPP1R3E, PPP1R42, PPP1R8, PPP1R9A, PPP1R9B, PPP2CA, PPP2R1A, PPP2R2A, PPP2R2D, PPP2R3C, PPP2R5A,
PPP2R5B, PPP2R5C, PPP2R5D, PPP2R5E, PPP3CB, PPP3CB-AS1, PPP3CC, PPP3R1, PPP4C, PPP4R1, PPP4R3A, PPP4R3B, PPP4R3B-DT, PPP4R4, PPP5D1P, PPP6R1, PPP6R2, PPT1, PPT2, PPT2-EGFL8, PPTC7, PQBP1, PRAF2, PRAG1, PRAME,
PRC1, PRCC, PRCP, PRDM10, PRDM11, PRDM4, PRDX1, PRDX2, PRDX3, PRDX4, PRDX5, PRDX6, PREB, PRELID1, PRELID2, PRELID3A, PREPL, PRH1, PRH1-PRR4, PRICKLE2, PRICKLE3, PRIM1, PRIM2, PRKAA1, PRKAA2,
PRKAB1, PRKAB1-AS1, PRKACA, PRKACB, PRKAG1, PRKAR1A, PRKAR2A, PRKAR2A-AS1, PRKAR2B, PRKCA, PRKCH, PRKCQ, PRKCQ-AS1, PRKCSH, PRKCZ, PRKCZ-DT, PRKD1, PRKD3, PRKD3-DT, PRKDC, PRKG1-AS1, PRKRA, PRKRIP1, PRLR, PRM2,
PRMT1, PRMT2, PRMT2IP, PRMT3, PRMT5, PRMT5-DT, PRMT7, PRMT9, PRNP, PROC, PROCA1, PRODH2, PRORP, PRORSD1P, PROS1, PROSER1, PROSER2, PROSER2-AS1, PROSER3, PROX1, PROX1-AS1, PRP4K, PRPF19, PRPF31, PRPF38A,
PRPF39, PRPF39-DT, PRPF4, PRPF40A, PRPF40B, PRPF8, PRPS1, PRPSAP1, PRPSAP2, PRR11, PRR12, PRR13, PRR15, PRR3, PRR4, PRR5, PRR7, PRRC1, PRRC2B, PRRC2C, PRRG1, PRRG2, PRRT1, PRRT2, PRRT3-AS1,
PRSS16, PRSS23, PRSS27, PRTG, PRUNE1, PRXL2A, PRXL2B, PRXL2C, PSAP, PSAT1, PSCA, PSD2-AS1, PSD3, PSD4, PSIP1, PSMA1, PSMA2, PSMA3, PSMA3-AS1, PSMA4, PSMA6, PSMA7, PSMB1, PSMB3, PSMB4,
PSMB5, PSMB6, PSMB7, PSMC1, PSMC2, PSMC3, PSMC3IP, PSMC4, PSMC5, PSMD1, PSMD11, PSMD12, PSMD13, PSMD14, PSMD14-DT, PSMD2, PSMD3, PSMD4, PSMD5, PSMD6, PSMD7, PSMD7-DT, PSMD8, PSMD9, PSME2,
PSME3, PSME3IP1, PSME4, PSMF1, PSMG1, PSMG2, PSMG3, PSMG3-AS1, PSMG4, PSPC1, PSPH, PSTK, PSTPIP1, PTBP1, PTBP2, PTBP3, PTCD1, PTCD2, PTCD3, PTCH1, PTCH2, PTDSS1, PTEN, PTENP1-AS, PTER,
PTGDR2, PTGER4, PTGES2, PTGES2-DT, PTGES3, PTGES3L, PTGES3L-AARSD1, PTGR1, PTGR2, PTGR3, PTGS2, PTK2, PTK2B, PTK7, PTMA, PTMS, PTOV1, PTOV1-AS1, PTP4A1, PTP4A2, PTPA, PTPDC1, PTPMT1, PTPN1, PTPN11,
PTPN12, PTPN13, PTPN18, PTPN2, PTPN20, PTPN21, PTPN23, PTPN23-DT, PTPN4, PTPN9, PTPRA, PTPRF, PTPRG, PTPRH, PTPRK, PTPRN2, PTPRS, PTPRU, PTRH1, PTRH2, PTRHD1, PTS, PTTG1, PTTG1IP, PTX3,
PUDP, PUM1, PUM2, PUM3, PURA, PURB, PURG, PUS1, PUS10, PUS3, PUS7L, PUSL1, PVR, PVT1, PWP1, PWWP2A, PWWP2B, PXDC1, PXMP2, PXN-AS1, PXT1, PYCR1, PYCR2, PYCR3, PYGB,
PYM1, PYROXD2, PYURF, PYY, QARS1, QDPR, QKI, QPCTL, QRFP, QRICH1, QSER1, QSOX2, QTGAL, QTMAN, QTRT2, R3HCC1, R3HDM1, R3HDM2, R3HDM2-DT, R3HDM4, R3HDML-AS1, RAB10, RAB11A, RAB11B, RAB11B-AS1,
RAB11FIP1, RAB11FIP4, RAB11FIP5, RAB12, RAB14, RAB18, RAB1A, RAB1B, RAB20, RAB22A, RAB23, RAB24, RAB26, RAB28, RAB29, RAB2A, RAB2B, RAB30, RAB30-DT, RAB33B, RAB33B-AS1, RAB35, RAB35-AS1, RAB37, RAB3D,
RAB3GAP1, RAB3GAP2, RAB3IL1, RAB3IP, RAB3IP-DT, RAB40C, RAB42, RAB43, RAB4A, RAB4A-AS1, RAB5A, RAB5B, RAB5IF, RAB6A, RAB7A, RAB7B, RAB8A, RAB9A, RABAC1, RABEP2, RABEPK, RABGAP1, RABGAP1L, RABGAP1L-DT, RABGEF1,
RABGGTB, RABIF, RABL2A, RABL2B, RABL6, RAC1, RACGAP1, RACK1, RAD1, RAD18, RAD21, RAD21L1, RAD23A, RAD23B, RAD51, RAD51-AS1, RAD51AP2, RAD51C, RAD52, RAD54B, RAD54L, RAD9B, RADIL, RAE1, RAF1,
RAG1, RAI14, RALA, RALB, RALBP1, RALGAPA1, RALGAPB, RALGDS, RALGPS2, RALY, RAN, RANBP1, RANBP10, RANBP2, RANBP6, RANGAP1, RAP1B, RAP1GAP, RAP2A, RAP2B, RAP2C, RAPGEF2, RAPGEF6, RAPH1, RARA,
RARB, RARRES1, RARRES2, RARS1, RARS2, RASA1, RASA2, RASD1, RASGEF1C, RASGRF2, RASGRP2, RASGRP3, RASIP1, RASL10B, RASL11A, RASL11B, RASSF3, RASSF3-AS1, RASSF4, RASSF5, RASSF7, RASSF8, RASSF8-AS1, RAVER1, RBAK,
RBAK-RBAKDN, RBBP4, RBBP5, RBBP6, RBBP8, RBBP9, RBCK1, RBFA, RBFOX2, RBKS, RBL1, RBM10, RBM12, RBM12B, RBM12B-DT, RBM14, RBM14-RBM4, RBM15, RBM15-AS1, RBM18, RBM19, RBM22, RBM23, RBM25, RBM26,
RBM26-AS1, RBM27, RBM27-POU4F3, RBM28, RBM3, RBM33, RBM33-DT, RBM34, RBM38, RBM39, RBM4, RBM42, RBM43, RBM45, RBM47, RBM48, RBM5, RBM6, RBM7, RBM8A, RBMS3-AS3, RBMX, RBMX2, RBP4, RBPJ,
RBPMS-AS1, RBSN, RBX1, RC3H1, RC3H1-DT, RC3H2, RCAN1, RCBTB1, RCBTB2, RCC1, RCC1L, RCC2-AS1, RCCD1, RCE1, RCHY1, RCL1, RCN2, RCOR1, RCOR2, RCOR3, RCSD1, RDH10-AS1, RDH11, RDX, RECQL,
RECQL5, REEP3, REEP5, REEP6, REL, REL-DT, RELA, RELCH, RELL1, RELL2, RELT, REN, REP15, REPIN1, RER1, RERE, RESF1, REST, RETREG2, RETSAT, REV1, REV3L, REX1BD, REXO1, REXO2,
REXO4, REXO5, RF02164, RFC1, RFC2, RFC3, RFC4, RFC5, RFESD, RFFL, RFPL4B, RFWD3, RFX1, RFX2, RFX3, RFX4, RFX5, RFX5-AS1, RFXANK, RGCC, RGL1, RGL2, RGMB, RGMB-AS1, RGN,
RGP1, RGS12, RGS14, RGS18, RGS2, RGS20, RGS5, RGS9, RHAG, RHBDD1, RHBDD2, RHBDD3, RHBDF1, RHBDL1, RHBG, RHCE, RHD, RHEB, RHNO1, RHOA, RHOB, RHOBTB1, RHOBTB2-AS1, RHOBTB3, RHOC,
RHOF, RHOG, RHOQ, RHOT1, RHOT2, RHPN1, RHPN1-AS1, RIBC1, RIC1, RIC8A, RIC8B, RICTOR, RIDA, RIF1, RIGI, RILP, RILPL1, RIMKLB, RIMOC1, RIMS3, RING1, RINT1, RIOK1, RIOK2, RIOK3

Factor: CEBPD (CCAAT enhancer binding protein delta)
